Gene list: Sclerocornea
Species: Homo sapiens
Database: Enrichr library GeDiPNet 2023
Set type: genes associated with a disease
Resource: http://gedipnet.bicnirrh.res.in/

Genes (37):
B9D1, CEP290, TMEM231, TENM3, NELFA, SLC25A24, LETM1, PXDN, TMEM67, FOXE3, VAC14, TBX1, SOX2, RPGRIP1L, WDPCP, NDUFB11, HCCS, MKS1, COX7B, TMEM216, RPGRIP1, CSPP1, GJA8, BMP4, NDP,
HMX1, B9D2, CEP55, CENPF, CC2D2A, FGFR1, DHCR7, RAX, TCTN2, TMEM107, FIG4, NSD2
